Organism: Rattus norvegicus
Source: miEAA, miRWalk GO mature

microRNAs (2):
rno-miR-29a-3p, rno-miR-146a-5p

microRNA set: GO0048733 sebaceous gland development
